Set: MP_ABNORMAL_OSTEOCYTE_LACUNA_MORPHOLOGY
Species: Mus musculus
Database: MSigDB 2026.2.Mm, Mammalian Phenotype Ontology
Description: any structural anomaly of the small cavity within the bone matrix that is occupied by an osteocyte cell body, and from which slender canaliculi radiate and penetrate the adjacent lamellae to anastomose with the canaliculi of neighboring lacunae, thus forming a system of cavities interconnected by minute canals
Exact source: MP:0030484

Members (6):
Dspp Dmp1 Col1a1 Csf1 Phex Fndc5
